Phenotype: two fold arrest
Species: Caenorhabditis elegans
Database: WormBase phenotype annotations
Description: Cessation of development that normally occurs in C. elegans 460-520 min after the first cleavage at 20C, the stage between the 1.5-fold and 3-fold embryo.
Identifier: WBPhenotype:0000494
Parent terms: is a late embryonic arrest
Child terms with annotated genes: paralyzed arrested elongation two fold (27)

Genes whose perturbation gives this phenotype (23):
- aph-1 (Gamma-secretase subunit aph-1): (RNAi) WBPaper00056424
- aps-1 (AP complex subunit sigma): (RNAi) WBPaper00056424
- arx-3 (Actin-related protein 2/3 complex subunit): (RNAi) WBPaper00056424
- C28A5.t2 (tRNA-Arg): (RNAi) WBPaper00056424
- ceh-43 (Homeobox domain-containing protein;Homeobox protein ceh-43): (RNAi) WBPaper00056424
- dlg-1 (Disks large homolog 1): (RNAi) WBPaper00004765
- dsh-2 (DiSHevelled related): (RNAi) WBPaper00056424
- eps-8 (SAM domain-containing protein;SH3 domain-containing protein): (RNAi) WBPaper00032244
- gapr-1 (Rho-GAP domain-containing protein): (RNAi) WBPaper00056424
- gex-2 (Cytoplasmic FMR1-interacting protein homolog): (RNAi) WBPaper00056424
- hmg-3 (FACT complex subunit ssrp1-B): (RNAi) WBPaper00056424
- let-19 (Mediator of RNA polymerase II transcription subunit 13): (RNAi) WBPaper00056424
- let-381 (Forkhead box protein F): (RNAi) WBPaper00056424
- let-413 (PDZ domain-containing protein;Protein Scribble homolog let-413): (RNAi) WBPaper00056424
- let-502 (Rho-associated protein kinase let-502): (RNAi) WBPaper00056424
- let-805 (Fibronectin type-III domain-containing protein;SHOCT domain-containing protein): (RNAi) WBPaper00003643
- nhr-60 (Nuclear hormone receptor family member nhr-60): (RNAi) WBPaper00030774
- pha-1 (F-box domain-containing protein;FTH domain-containing protein): (RNAi) WBPaper00056424
- pha-4 (Defective pharyngeal development protein 4): (RNAi) WBPaper00056424
- rsp-3 (putative splicing factor, arginine/serine-rich 3): (RNAi) WBPaper00004476
- unc-45 (UNC-45/Cro1/She4 central domain-containing protein): (RNAi) WBPaper00003423
- unc-52 (Basement membrane proteoglycan;Basement membrane-specific heparan sulfate proteoglycan core protein;Ig-like domain-containing protein): (allele) WB:WBVar00274941
- vab-19 (ANK_REP_REGION domain-containing protein): (allele) WBPaper00006290; (allele) WBPaper00032244; (RNAi) WBPaper00056424

Further genes annotated to more specific terms (25):
- cpna-1 (Copine family protein 1)
- deb-1 (Vinculin)
- deg-1 (Degenerin deg-1)
- egl-19 (Voltage-dependent L-type calcium channel subunit alpha)
- emb-9 (Collagen alpha-1(IV) chain)
- etr-1 (RRM domain-containing protein)
- hlh-1 (Myoblast determination protein 1 homolog)
- hnd-1 (Hand transcription factor 1)
- lev-11 (Levamisole resistant protein 11;Tropomyosin;Tropomyosin isoforms a/b/d/f;Tropomyosin isoforms c/e)
- mec-8 (RRM domain-containing protein)
- myo-3 (Myosin-3)
- pat-10 (EF-hand domain-containing protein)
- pat-11
- pat-12 (Protein pat-12)
- pat-2 (Integrin alpha pat-2)
- pat-3 (Integrin beta pat-3)
- pat-4 (Integrin-linked protein kinase homolog pat-4)
- pat-6 (Paralyzed arrest at two-fold protein 6)
- pat-9 (C2H2-type domain-containing protein;Zinc finger protein pat-9)
- rtfo-1 (RNA polymerase-associated protein RTF1 homolog)
- tln-1 (FERM domain-containing protein;I/LWEQ domain-containing protein;Talin central domain-containing protein)
- ttr-6 (Transthyretin-like family protein)
- unc-112 (Protein unc-112)
- unc-120 (Serum response factor homolog)
- unc-97 (LIM domain-containing protein unc-97)
